Blepharitis MP:0005251
Mus musculus, Enrichr library MGI Mammalian Phenotype Level 4 2024

Set type: genes associated with a phenotype
Resource: http://www.informatics.jax.org/

Genes (17):
- Ash1l (ASH1 like histone lysine methyltransferase)
- Chd7 (chromodomain helicase DNA binding protein 7)
- Eda (ectodysplasin-A)
- Foxn1 (forkhead box N1)
- Foxp3 (forkhead box P3)
- Kmt2e (lysine (K)-specific methyltransferase 2E)
- Nfkbiz (nuclear factor of kappa light polypeptide gene enhancer in B cells inhibitor, zeta)
- Orai1 (ORAI calcium release-activated calcium modulator 1)
- Ppia (peptidylprolyl isomerase A)
- Psip1 (PC4 and SFRS1 interacting protein 1)
- Rad23b (RAD23 homolog B, nucleotide excision repair protein)
- Rock1 (Rho-associated coiled-coil containing protein kinase 1)
- Scd1 (stearoyl-Coenzyme A desaturase 1)
- Sh3bp2 (SH3-domain binding protein 2)
- Snai2 (snail family zinc finger 2)
- Sod1 (superoxide dismutase 1, soluble)
- Tmem79 (transmembrane protein 79)
